Disease: early-onset epilepsy 3
Species: Xenopus tropicalis
Database: Alliance of Genome Resources disease annotations
Description: An epilepsy characterized by infantile or childhood onset of various types of seizures with variable global developmental delay and intellectual disability that has material basis in heterozygous mutation in the ATP6V0C gene on chromosome 16p13.3.
Identifier: DOID:0070472
Synonyms: early-onset epilepsy 3 with or without developmental delay; EPEO3
Parent terms: is a autosomal dominant disease; is a early-onset epilepsy
Evidence codes: IEA electronic annotation

Associated genes (1):
- atp6v0c (ATPase, H+ transporting, lysosomal 16kDa, V0 subunit c): implicated via orthology, IEA based on ATP6V0C (Hsa), Vha16-3 (Dme)
